Gene list: TG(20:3n6/20:4(5Z,8Z,11Z,14Z)/20:4(5Z,8Z,11Z,14Z))
Species: Homo sapiens
Database: Harmonizome dataset HMDB Metabolites of Enzymes
Link: http://www.hmdb.ca/metabolites/HMDB53882
Set type: metabolite
Association: protein-metabolite associations by manual literature curation
Measurement: association by literature curation

Genes (34):
APOA1 APOA4 APOA5 APOB APOC3 APOE CD36 CEL CES1 CETP CPT1A CPT1B CPT2 DGAT1 DGAT2 LIPA LIPC LIPE LIPF LIPG LPL MGLL MOGAT1 MOGAT2 MOGAT3
MTTP P4HB PLB1 PNLIP PNLIPRP1 PNLIPRP2 PNPLA3 PNPLA4 SLC27A1
